Organism: Rattus norvegicus
Source: Alliance of Genome Resources disease annotations
Evidence codes: IEA electronic annotation

Associated genes (1):
- Zswim6 (zinc finger, SWIM-type containing 6): implicated via orthology, IEA based on ZSWIM6 (Hsa)

Disease: acromelic frontonasal dysostosis
A dysostosis characterized by cranium bifidum, severe hypertelorism, median cleft lip and palate, nasal bifurcation, brachycephaly, large fontanelle, tibial hemimelia, preaxial polydactyly of the feet and brain malformations and that has material basis in heterozygous mutation in the ZSWIM6 gene on chromosome 5q12.
Identifier: DOID:0060342
Synonyms: AFND; Toriello syndrome
Parent terms: is a autosomal dominant disease; is a Mandibulofacial Dysostosis
